Organism: Mus musculus
Source: Rat Genome Database disease ontology annotations
Evidence codes: IAGP association of genotype and phenotype; ISO sequence orthology

Genes annotated directly (2):
- E330023G01Rik (RIKEN cDNA E330023G01 gene): IAGP from MouseDO
- Foxl2 (forkhead box L2): IAGP from MouseDO; ISO from CTD; ISO from OMIM; 3 more

Disease: blepharophimosis, ptosis, and epicanthus inversus syndrome
A syndrome characterized by blepharophimosis, ptosis, epicanthus inversus, and telecanthus with (type I) or without (premature ovarian failure) that has material basis in heterozygous or rarely homozygous mutation in the FOXL2 gene on chromosome 3q22.3.
Identifier: DOID:14778
Synonyms: blepharophimosis, ptosis, and epicanthus inversus; blepharophimosis-ptosis-epicanthus inversus syndrome; blepharophimosis syndrome; BPES
Parent terms: is a autosomal genetic disease; is a blepharophimosis; is a Duane retraction syndrome; is a Urogenital Abnormalities; is a Skin Abnormalities
Child terms with annotated genes: Blepharophimosis Syndrome Type 1 (1); Blepharophimosis Syndrome Type 2 (1)
